Set: bowel dysfunction
Species: Homo sapiens
Database: Harmonizome dataset DISEASES Text-mining Gene-Disease Association Evidence Scores
Set type: disease
Association: gene-disease associations from automated text-mining of biomedical literature
Measurement: association by text-mining

Genes (263):
HTR3A, OPRM1, GUCY2C, PYY, NPR1, MLN, TAC1, SLC6A4, APOLD1, CCK, ACHE, HTR4, VIP, ATP12A, ATP4A, GIT2, MLNR, NKTR, GHRL, CYP2D7, RET, CYP2D6, TPH1, CLCN2, SST,
PPY, MGP, THRA, CALCA, PTH, KLB, ITM2B, CAMP, CHRM3, TRPV1, CCKAR, CFTR, PDPR, SLC10A2, ATG4C, ARRB1, CHGA, GAST, FGF19, ALB, ALPG, ALPP, ALPL, CD79A, NPS,
NPY, INS, MME, PPIG, ATP5PF, NTS, CPOX, PNOC, MNX1, GPBAR1, KLK3, TACR1, FTL, FTH1, MGAM, MED12, GIT1, ACE, EDEM2, TACR3, EDNRB, DRC5, TNFSF15, L1CAM, GOT2,
GOT1, ELAVL3, SOX10, GPR161, EDN3, PER1, LY96, NXPH1, AQP3, SRY, FAAH, SLC7A2, TACR2, CSN1S1, KCNMA1, KCTD5, ARRB2, LCT, LRRK2, CHAT, FGFR4, GDNF, PKNOX2, NTF3, CCKBR,
PER2, MECP2, DPP4, TRPA1, CRH, CAPS2, FLNA, CRP, TBXT, CYP2C9, PDYN, FOS, GRP, TCF4, NUFIP1, GAL, IGLV5-52, TF, TH, CAPN8, CD34, PRKX, IGLV2-14, TRH, NALCN,
NDUFS4, COL4A6, UPF3B, GNB3, COMT, MED4, SLCO6A1, HMBS, P2RX3, CCL16, TTR, MYL6, LARS1, PTPN7, CYP1A2, KRT7, SLC67A1, TCHH, PSTPIP1, ARMC10, ENO2, CYP3A4, BCHE, GCG, PTGS2,
PNP, OPRK1, ARAP2, NHS, MPLKIP, FGF2, OPRD1, CALB2, PNLIP, PRRC2A, MAP9, THRB, ADRA2A, LAX1, KDELR1, VPS72, XPO4, LPCAT2, CTSC, SNRPD1, PANX2, NOL3, NDUFS7, KRT20, REN,
CYP2B6, PURA, PRLH, F2RL1, ATP1B1, RNF25, PIK3C2A, NPR2, CRHR1, FECH, FAT4, GNRH1, KCNQ5, SLC18A3, JMJD6, TNF, SYP, ERCC8, OR10R2, POMC, DTNA, OCLN, ARSH, KCNIP4, GGT1,
CALD1, CDAN1, RNF19B, NR1D1, TUBB2A, STPG1, NR1H4, SHKBP1, ALK, SLC25A3, WRNIP1, CYP2C8, FABP6, HRH2, SLC6A2, GABRE, AVP, DECR1, UCHL1, IL2, TUBB, NCBP1, SH2B1, CLEC2A, PEX14,
PLEKHG5, APOB, JPT1, SP9, CRPPA, CYP2C19, CCNT1, FBXO42, TRO, DPP6, HTR1A, CANX, PHF20, AKR1C4, COL3A1, NOS1, MAOA, AQP9, IGLV5-48, PLS3, PARP2, ITGA2, LTF, TAC3, DFFA,
F2, ZEB2, SPAG7, NDUFB8, TMEM245, THRSP, HMGA2, ADCY1, AQP4, PTGER4, DUSP3, KRT84, LYL1
